D-tyrosyl-tRNA(Tyr) deacylase activity
Danio rerio, Gene Ontology annotations

Catalysis of the reaction: D-tyrosyl-tRNATyr + H2O = D-tyrosine + tRNATyr. Removal of a D-tyrosine from a charged tRNA(Tyr).

Identifier: GO:0051500
Parent terms: is a D-aminoacyl-tRNA deacylase activity
Aspect: molecular function
Evidence codes: IBA biological aspect of ancestor

Genes annotated directly (1):
- dtd1 (D-aminoacyl-tRNA deacylase 1): enables, IBA
